GO term: monocarboxylic acid transmembrane transporter activity
Species: Xenopus laevis
Database: Gene Ontology annotations
Description: Enables the transfer of monocarboxylic acids from one side of a membrane to the other. A monocarboxylic acid is an organic acid with one COOH group.
Identifier: GO:0008028
Parent terms: is a carboxylic acid transmembrane transporter activity
Child terms with annotated genes: creatine transmembrane transporter activity (1); uronic acid transmembrane transporter activity (2); fatty acid transmembrane transporter activity (1); monocarboxylate:sodium symporter activity (1)
Aspect: molecular function
Evidence codes: IEA electronic annotation

Genes annotated directly: enables, IEA (6):
- slc16a1.L (solute carrier family 16 member 1 L homeolog)
- slc16a1.S (solute carrier family 16 member 1 S homeolog)
- slc16a3.L (solute carrier family 16 member 3 L homeolog)
- slc16a3.S (solute carrier family 16 member 3 S homeolog)
- slc16a7.L (solute carrier family 16 member 7 L homeolog)
- slc16a7.S (solute carrier family 16 member 7 S homeolog)

Further genes annotated to more specific terms (5):
abcd3.S slc16a12.S slc17a5.L slc17a5.S slc5a8.L
